Set: PRKDC (part 2 of 2)
Species: Homo sapiens
Database: Harmonizome dataset Pathway Commons Protein-Protein Interactions
Description: protein kinase, DNA-activated, catalytic polypeptide. This gene encodes the catalytic subunit of the DNA-dependent protein kinase (DNA-PK). It functions with the Ku70/Ku80 heterodimer protein in DNA double strand break repair and recombination. The protein encoded is a member of the PI3/PI4-kinase family.[provided by RefSeq, Jul 2010] (NCBI Entrez Gene Database, 5591)
Link: http://www.ncbi.nlm.nih.gov/gene/5591
Set type: interacting protein
Association: protein-protein associations from low-throughput or high-throughput protein-protein interaction data
Measurement: association by data aggregation

Genes, continued:
MRPL45, MRPL48, MRPL9, MRPS11, MRPS12, MRPS14, MRPS15, MRPS16, MRPS17, MRPS18B, MRPS18C, MRPS2, MRPS21, MRPS22, MRPS23, MRPS26, MRPS27, MRPS28, MRPS31, MRPS34, MRPS35, MRPS5, MRPS7, MRPS9, MRTO4,
MSH2, MSH3, MSH6, MSI2, MSL3, MSN, MSR1, MTA1, MTA2, MTA3, MTAP, MTDH, MTFMT, MTHFD1, MTHFD1L, MTHFD2, MTOR, MTPN, MTREX, MTX1, MUC13, MVB12A, MVP, MX1, MYBBP1A,
MYC, MYCBP2, MYG1, MYH10, MYH11, MYH13, MYH14, MYH2, MYH4, MYH7, MYH9, MYL12A, MYL12B, MYL3, MYL6, MYL6B, MYLK2, MYO15B, MYO18A, MYO1A, MYO1B, MYO1C, MYO1E, MYO1F, MYO3B,
MYO5C, MYO6, MYO7B, MYO9A, MYO9B, MYOF, NAA15, NAA38, NAAA, NACA, NACC1, NADSYN1, NAGLU, NAMPT, NANS, NAP1L1, NAP1L4, NAPA, NAPG, NARS1, NARS2, NASP, NAT10, NBN, NBPF8,
NBR1, NCAPD2, NCAPD3, NCAPG, NCAPH, NCBP1, NCF1, NCF2, NCF4, NCK2, NCKAP1, NCKAP1L, NCLN, NCOA3, NCOA5, NCOA6, NCOA7, NCOR1, NCOR2, NCSTN, NDC80, NDUFA10, NDUFA13, NDUFA2, NDUFA5,
NDUFA8, NDUFAF3, NDUFAF4, NDUFS1, NDUFS2, NDUFS3, NDUFS7, NEDD1, NEDD4, NEDD8, NEFM, NEK1, NEK11, NEK6, NEK9, NELFA, NELFB, NELFCD, NELFE, NET1, NEU1, NEXN, NF1, NF2, NFAT5,
NFATC2IP, NFIC, NFKB1, NFKB2, NFKBIE, NHEJ1, NHERF1, NHERF2, NIBAN1, NIBAN2, NIF3L1, NIP7, NIPBL, NIPSNAP1, NIPSNAP2, NKIRAS2, NKRF, NLK, NLRX1, NME1, NME2, NMT1, NOA1, NOB1, NOC2L,
NOC3L, NOC4L, NOL7, NOLC1, NOM1, NOMO1, NOMO3, NONO, NOP14, NOP16, NOP2, NOP53, NOP56, NOP58, NOP9, NOS2, NOTCH1, NOTCH3, NPEPPS, NPLOC4, NPM1, NQO1, NQO2, NR1H4, NR2C2,
NR2F2, NR2F6, NR3C1, NRAS, NRBF2, NRBP1, NRDC, NRF1, NRG1, NRIP1, NSD2, NSDHL, NSF, NSL1, NSMAF, NSMCE3, NSRP1, NSUN2, NSUN5, NTPCR, NTRK1, NUAK1, NUCB1, NUCLEOLIN, NUDC,
NUDT1, NUDT16, NUDT16L1, NUDT21, NUDT3, NUF2, NUFIP2, NUMA1, NUP107, NUP133, NUP153, NUP155, NUP188, NUP205, NUP210, NUP214, NUP37, NUP50, NUP85, NUP88, NUP93, NUP98, NUSAP1, NXF1, OAT,
OBI1, OBSL1, OGDH, OGDHL, OGT, OLA1, OPA1, OPLAH, ORC2, ORC3, OSBP, OSBPL10, OSBPL11, OSBPL3, OSBPL8, OSGEP, OTUB1, OTULINL, OXCT1, OXSR1, P4HA1, P4HB, PA2G4, PABPC1, PABPC1L,
PABPC3, PABPC4, PABPC5, PABPN1, PACS1, PACSIN2, PAFAH1B1, PAFAH1B3, PAICS, PAIP1, PAIP2, PAK1, PAK4, PAN2, PARP1, PARP2, PARP4, PARVA, PARVB, PATL1, PATZ1, PAWR, PAXBP1, PAXIP1, PBRM1,
PBXIP1, PCBD1, PCBP1, PCBP2, PCBP3, PCF11, PCK2, PCLO, PCM1, PCMT1, PCNA, PCNT, PCP4, PCP4L1, PCTP, PCYOX1, PDCD10, PDCD11, PDCD4, PDCD6, PDCD6IP, PDE4A, PDF, PDHA1, PDHB,
PDIA3, PDIA4, PDIA6, PDK3, PDLIM7, PDPK1, PDS5A, PDS5B, PDX1, PDXK, PDZD8, PEA15, PEBP1, PECR, PEF1, PEG10, PEG3, PELO, PELP1, PES1, PFAS, PFDN2, PFKFB2, PFKL, PFKM,
PFKP, PFN1, PFN2, PGAM1, PGAM2, PGAM5, PGAP1, PGD, PGK1, PGM2, PGR, PGRMC1, PGRMC2, PHACTR4, PHB1, PHB2, PHF3, PHF5A, PHGDH, PHIP, PHKA1, PHKA2, PHKG2, PHLDA2, PHLDA3,
PI4KA, PIAS1, PICALM, PICK1, PIGK, PIH1D1, PIK3C2A, PIK3C2B, PIK3C3, PIK3R1, PIK3R2, PIK3R4, PIKFYVE, PIM1, PIN1, PINK1, PIP, PIP4K2A, PIP4K2C, PIP4P1, PITPNA, PITPNB, PITPNM1, PKLR, PKM,
PKMYT1, PKN1, PKN2, PKN3, PKP1, PKP3, PLA2G4A, PLA2G4B, PLAA, PLCB3, PLCD3, PLEC, PLEK2, PLEKHA1, PLEKHA2, PLEKHA5, PLEKHA7, PLEKHF2, PLEKHG3, PLEKHH1, PLIN3, PLK1, PLK4, PLOD1, PLOD3,
PLRG1, PLS1, PLS3, PMF1, PML, PMM1, PMS2, PMVK, PNKD, PNKP, PNN, PNO1, PNP, PNPLA6, POF1B, POFUT2, POGZ, POLB, POLD1, POLD2, POLD3, POLDIP2, POLDIP3, POLE, POLG,
POLG2, POLR1A, POLR1C, POLR1D, POLR1G, POLR2A, POLR2B, POLR2C, POLR2D, POLR2E, POLR2H, POLR2I, POLR3A, POLR3B, POLR3C, POLR3D, POLR3E, POLR3F, POLR3H, POLRMT, POP1, POP4, POP5, POTEE, POU2F1,
PPA1, PPA2, PPAN, PPFIA1, PPIA, PPIB, PPID, PPIG, PPIH, PPIL1, PPIL4, PPL, PPM1A, PPM1B, PPM1D, PPP1CA, PPP1CB, PPP1CC, PPP1R10, PPP1R12A, PPP1R7, PPP1R9B, PPP2CA, PPP2CB, PPP2R1A,
PPP2R1B, PPP2R2A, PPP2R2B, PPP2R2D, PPP2R5C, PPP2R5E, PPP3CA, PPP3CB, PPP3R1, PPP4R3A, PPP5C, PPP6C, PPP6R1, PPP6R2, PPP6R3, PPT1, PRAF2, PRCC, PRDX1, PRDX2, PRDX3, PRDX4, PRDX6, PREPL, PRH2,
PRKAA1, PRKAA2, PRKAB1, PRKAB2, PRKACA, PRKACB, PRKAG1, PRKAG2, PRKAR2A, PRKCA, PRKCB, PRKCD, PRKCG, PRKCI, PRKCQ, PRKCSH, PRKCZ, PRKD2, PRKRA, PRMT1, PRMT5, PROSER2, PRP4K, PRPF19, PRPF3,
PRPF31, PRPF38B, PRPF39, PRPF4, PRPF40A, PRPF6, PRPF8, PRPH, PRPS2, PRR4, PRRC2A, PRRC2C, PRXL2A, PSAP, PSAT1, PSEN1, PSIP1, PSMA1, PSMA2, PSMA3, PSMA4, PSMA5, PSMA6, PSMA7, PSMB1,
PSMB2, PSMB3, PSMB4, PSMB5, PSMB6, PSMB7, PSMC1, PSMC2, PSMC3, PSMC4, PSMC5, PSMC6, PSMD1, PSMD11, PSMD12, PSMD13, PSMD14, PSMD2, PSMD3, PSMD4, PSMD6, PSMD7, PSMD9, PSME3, PSME4,
PSPC1, PSTPIP2, PTBP1, PTBP2, PTBP3, PTCD1, PTCD3, PTER, PTGES2, PTGES3, PTK2, PTK2B, PTK6, PTOV1, PTP4A1, PTPN1, PTPN11, PTPN14, PTPN18, PTPN23, PTPN6, PTPN9, PTRH1, PTRH2, PTS,
PTTG1IP, PUF60, PUM1, PUM2, PUM3, PURA, PUS1, PUS7, PUS7L, PWP1, PWP2, PYCR1, PYCR2, PYCR3, PYGB, PYGL, QARS, QDPR, QKI, QPCT, RAB10, RAB11A, RAB11B, RAB11FIP5, RAB12,
RAB13, RAB14, RAB15, RAB17, RAB18, RAB19, RAB1A, RAB1B, RAB20, RAB21, RAB23, RAB25, RAB2A, RAB33B, RAB35, RAB39A, RAB3C, RAB3GAP1, RAB3GAP2, RAB43, RAB4A, RAB5A, RAB5B, RAB5C, RAB6A,
RAB7A, RAB8A, RAB9A, RABAC1, RABEP1, RABL2A, RABL3, RABL6, RAC1, RAC2, RACGAP1, RACK1, RAD17, RAD18, RAD21, RAD23A, RAD23B, RAD50, RAE1, RAF1, RAG2, RAI14, RALA, RALB, RALY,
RAMAC, RAN, RANBP1, RANBP17, RANBP2, RANBP6, RANBP9, RANGAP1, RAP1A, RAP1B, RAP1GDS1, RAP2B, RAP2C, RAPGEF4, RARS1, RARS2, RASAL3, RASL11A, RASSF1, RASSF5, RAVER1, RB1, RB1CC1, RBBP4, RBBP5,
RBBP6, RBBP7, RBBP8, RBM10, RBM12, RBM12B, RBM12B-AS1, RBM14, RBM15, RBM15B, RBM17, RBM19, RBM22, RBM25, RBM26, RBM27, RBM28, RBM3, RBM34, RBM39, RBM4, RBM42, RBM43, RBM45, RBM47,
RBM4B, RBM7, RBMS1, RBMX, RBMXL2, RBSN, RBX1, RCBTB1, RCC1, RCC2, RCN1, RCN2, RCOR1, RCOR2, RDH11, RDH13, RDX, RECQL, RECQL5, RELA, RELB, REPIN1, REPS1, RFC1, RFC2,
RFC3, RFC4, RFC5, RFT1, RFX1, RFX5, RHBDD2, RHEB, RHOA, RHOB, RHOF, RHOG, RHOT1, RHOT2, RIC8A, RIF1, RIGI, RIMS1, RIN1, RING1, RINT1, RIOK1, RIPK2, RIPK3, RMDN3,
RMND1, RNASE3, RNASEH1, RNF130, RNF144B, RNF17, RNF2, RNF213, RNF32-DT, RNGTT, RNH1, RNMT, RNPEP, RNPS1, RO60, ROCK1, ROCK2, RPA1, RPA2, RPA3, RPAP3, RPF2, RPL10, RPL10A, RPL10L,
RPL11, RPL12, RPL13, RPL13A, RPL13AP3, RPL14, RPL15, RPL17, RPL18, RPL18A, RPL19, RPL21, RPL22, RPL23, RPL23A, RPL24, RPL26, RPL26L1, RPL27, RPL27A, RPL28, RPL29, RPL3, RPL30, RPL31,
RPL32, RPL34, RPL35, RPL35A, RPL36, RPL36A, RPL36AL, RPL37, RPL37A, RPL38, RPL3L, RPL4, RPL5, RPL6, RPL7, RPL7A, RPL7L1, RPL8, RPLP0, RPLP1, RPLP2, RPN1, RPN2, RPP30, RPP38,
RPS10, RPS11, RPS12, RPS13, RPS14, RPS15, RPS15A, RPS16, RPS17, RPS18, RPS19, RPS2, RPS20, RPS21, RPS23, RPS24, RPS25, RPS26, RPS27, RPS27L, RPS28, RPS29, RPS3, RPS3A, RPS4X,
RPS4Y1, RPS4Y2, RPS5, RPS6, RPS6KA1, RPS6KA2, RPS6KA3, RPS6KA4, RPS6KA5, RPS6KA6, RPS6KB2, RPS7, RPS8, RPS9, RPSA, RPTN, RPUSD3, RRAS, RRAS2, RRBP1, RRM1, RRP1, RRP12, RRP1B, RRS1,
RSF1, RSL1D1, RSU1, RTCA, RTCB, RTN3, RTN4, RTRAF, RUBCN, RUBCNL, RUFY1, RUNX1, RUVBL1, RUVBL2, RXRB, RYK, S100A10, S100A11, S100A16, S100A6, S100A7, S100A8, S100A9, SACK1A, SACK1H,
SACM1L, SAFB, SAFB2, SAMHD1, SAP130, SAP25, SAP30, SAR1A, SAR1B, SARS1, SART1, SART3, SATB1, SCAF11, SCAF4, SCAF8, SCAMP1, SCAMP2, SCAMP3, SCAMP4, SCAP, SCARB2, SCCPDH, SCD, SCFD1,
SCFD2, SCIN, SCN1A, SCO2, SCP2, SCRIB, SCYL1, SCYL2, SDAD1, SDCBP, SDF2L1, SDF4, SDHA, SDHB, SEC16A, SEC22B, SEC23A, SEC23B, SEC24A, SEC24B, SEC24C, SEC31A, SEC31B, SEC61A1, SEC61A2,
SEC61B, SEC61G, SEC63, SEH1L, SEL1L, SELENBP1, SENP3, SEPTIN10, SEPTIN11, SEPTIN14, SEPTIN2, SEPTIN7, SEPTIN8, SEPTIN9, SERBP1, SERPINB1, SERPINB12, SERPINB13, SERPINB2, SERPINB3, SERPINB4, SERPINB6, SERPINB8, SERPINH1, SET,
SETD3, SETX, SF1, SF3A1, SF3A2, SF3A3, SF3B1, SF3B2, SF3B3, SF3B4, SF3B5, SFI1, SFMBT1, SFN, SFPQ, SFT2D2, SFT2D3, SFXN1, SFXN3, SFXN4, SGK1, SGK3, SGO1, SGPL1, SGTA,
SH2D3A, SH3BGRL2, SH3BP1, SH3GL2, SH3GLB1, SH3GLB2, SH3PXD2A, SHB, SHC1, SHD, SHMT1, SHMT2, SHOC2, SHROOM3, SIGMAR1, SIK2, SIK3, SIN3A, SIN3B, SIPA1L2, SIRT6, SIRT7, SKP1, SLC16A1, SLC16A3,
SLC1A3, SLC1A5, SLC25A1, SLC25A10, SLC25A11, SLC25A12, SLC25A13, SLC25A18, SLC25A19, SLC25A21, SLC25A22, SLC25A24, SLC25A3, SLC25A33, SLC25A4, SLC25A42, SLC25A5, SLC25A6, SLC27A2, SLC27A4, SLC2A1, SLC2A14, SLC2A3, SLC30A9, SLC37A4,
SLC39A7, SLC3A2, SLC5A3, SLC7A1, SLC7A5, SLC7A6, SLIRP, SLIT2, SLK, SLTM, SMAD2, SMAD4, SMARCA1, SMARCA2, SMARCA4, SMARCA5, SMARCAD1, SMARCAL1, SMARCB1, SMARCC1, SMARCC2, SMARCD1, SMARCE1, SMC1A, SMC2,
SMC3, SMC4, SMCHD1, SMG1, SMG6, SMN2, SMPD4, SMTN, SMU1, SMURF2, SNAP23, SNAP29, SNAPC4, SNAPIN, SND1, SNF8, SNHG32, SNPH, SNRNP200, SNRNP27, SNRNP40, SNRNP70, SNRPA, SNRPA1, SNRPB,
SNRPB2, SNRPC, SNRPD1, SNRPD2, SNRPD3, SNRPE, SNRPF, SNRPG, SNTB2, SNU13, SNUPN, SNW1, SNX1, SNX12, SNX13, SNX14, SNX15, SNX17, SNX2, SNX27, SNX3, SNX4, SNX5, SNX6, SNX7,
SNX8, SNX9, SON, SOS1, SOX15, SOX9, SP1, SPAG5, SPATA24, SPATS2L, SPC25, SPECC1, SPECC1L, SPEG, SPEN, SPI1, SPR, SPRR1B, SPTAN1, SPTBN1, SPTLC1, SPTLC2, SQOR, SQSTM1, SRC,
SREK1, SRF, SRI, SRM, SRP14, SRP19, SRP54, SRP68, SRP72, SRP9, SRPK1, SRPK2, SRPRA, SRPRB, SRPX, SRRM1, SRRM2, SRRT, SRSF1, SRSF10, SRSF11, SRSF2, SRSF3, SRSF4, SRSF5,
SRSF6, SRSF7, SRSF9, SSB, SSBP1, SSR1, SSR3, SSR4, SSRP1, SSUH2, ST13, ST13P4, STAB1, STAG1, STAG2, STAM, STAMBPL1, STARD10, STARD5, STARD7, STAT1, STAT2, STAT3, STAT5A, STAT5B,
STAT6, STAU1, STBD1, STEAP3, STIM2, STING1, STIP1, STK10, STK16, STK24, STK3, STK33, STK38, STK39, STK4, STMN1, STOM, STOML2, STON2, STRAP, STRBP, STRN3, STT3A, STT3B, STUB1,
STX12, STX16, STX17, STX18, STX3, STX4, STX5, STX7, STXBP1, STXBP2, STXBP3, SUB1, SUCLA2, SUCLG1, SUGT1, SUMO1, SUMO2, SUN2, SUPT16H, SUPT4H1, SUPT5H, SUPV3L1, SURF4, SV2A, SVIL,
SVOPL, SWAP70, SYCP2, SYK, SYMPK, SYN2, SYNCRIP, SYNE1, SYNE2, SYNGAP1, SYNGR1, SYNGR2, SYNJ2BP, SYNPO, TAF1, TAF12, TAF15, TAF5L, TAF9, TAGLN2, TALDO1, TANC2, TANK, TAOK1, TAOK2,
TAOK3, TAP1, TAP2, TARDBP, TARS1, TARS2, TBC1D1, TBC1D10B, TBC1D15, TBC1D17, TBC1D2B, TBC1D4, TBC1D7, TBC1D9B, TBCD, TBK1, TBKBP1, TBL1XR1, TBL2, TCEANC2, TCERG1, TCF7L2, TCOF1, TCP1, TDP1,
TDRD5, TEC, TECR, TEFM, TELO2, TENM3, TERF1, TESK2, TEX10, TF, TFAM, TFB2M, TFG, TFIP11, TFPI, TFRC, TGFBR1, TGFBRAP1, TGM1, TGM3, THAP1, THAP11, THBS1, THEM6, THOC1,
THOC2, THOC6, THRA, THRAP3, THRB, THUMPD1, THYN1, TIA1, TIAL1, TIAM1, TIMM10, TIMM13, TIMM23, TIMM44, TIMM50, TIMMDC1, TIPRL, TJP1, TJP2, TJP3, TKFC, TKT, TLN1, TLN2, TM9SF1,
TM9SF2, TM9SF4, TMC1, TMED1, TMED10, TMED2, TMED9, TMEM109, TMEM160, TMEM161A, TMEM205, TMEM214, TMEM33, TMEM94, TMOD3, TMPO, TMX1, TNFAIP2, TNFAIP8, TNFRSF14, TNFRSF1A, TNFRSF1B, TNIK, TNK1, TNK2,
TNPO1, TNPO2, TNPO3, TNRC6B, TNS2, TNXB, TOE1, TOGARAM1, TOM1, TOMM22, TOMM34, TOMM70, TOP1, TOP2A, TOP2B, TOP3A, TOR1AIP1, TOX4, TP53, TP53BP1, TP53BP2, TP53I3, TPI1, TPM1, TPM2,
TPM3, TPM4, TPP1, TPR, TPT1, TPX2, TRA2A, TRA2B, TRABD, TRADD, TRAFD1, TRAP1, TRAPPC3, TRAPPC4, TRAPPC5, TRIM21, TRIM23, TRIM24, TRIM25, TRIM28, TRIM29, TRIM41, TRIM45, TRIP12, TRIP13,
TRMT112, TRMT1L, TRMT2A, TRMT6, TRMT61A, TRMT61B, TRRAP, TRUB1, TSC1, TSG101, TSLIG2, TSLIG3A, TSLIG3B, TSN, TSR1, TSR2, TTBK2, TTC1, TTC19, TTC27, TTC39B, TTC9C, TTF2, TTI1, TTI2,
TTK, TTLL12, TTN, TUBA1A, TUBA1B, TUBA1C, TUBA3C, TUBA3E, TUBA4A, TUBA4B, TUBAL3, TUBB, TUBB1, TUBB2A, TUBB2B, TUBB3, TUBB4A, TUBB4B, TUBB6, TUBB8, TUBG1, TUBGCP2, TUBGCP3, TUBGCP4, TUFM,
TUT1, TUT4, TWF1, TWF2, TXLNA, TXLNG, TXN, TYK2, TYMS, U2AF1, U2AF2, U2SURP, UACA, UBA1, UBA5, UBA52, UBA7, UBAP2L, UBB, UBC, UBD, UBE2C, UBE2K, UBE2L3, UBE2M,
UBE2N, UBE2NL, UBE2O, UBE2Q1, UBE2S, UBE2V1, UBE3B, UBE3C, UBL4A, UBL5, UBN1, UBQLN1, UBQLN2, UBR2, UBR4, UBR5, UBTF, UBXN1, UBXN6, UCHL1, UCHL3, UCHL5, UCK2, UFL1, UGDH,
UHRF1, ULK1, ULK3, UMPS, UNC45A, UNC80, UNC93B1, UPF1, UPF2, UQCRC1, UQCRC2, URGCP, URI1, USE1, USF1, USF2, USH1C, USO1, USP10, USP11, USP15, USP24, USP39, USP48, USP7,
USP8, USP9X, UTP14A, UTP18, UTP23, UTP3, UTP4, UTP6, UTRN, UVRAG, VAC14, VAMP2, VAMP3, VAMP7, VAMP8, VAPA, VAPB, VARS1, VARS2, VASP, VAT1, VAV2, VAV3, VCAM1, VCL,
VCP, VDAC1, VDAC2, VIM, VIPAS39, VKORC1, VPS11, VPS16, VPS18, VPS25, VPS26A, VPS28, VPS29, VPS33A, VPS33B, VPS35, VPS36, VPS37B, VPS39, VPS45, VPS4A, VPS4B, VPS51, VPS52, VRK1,
VSIG8, VSNL1, VTA1, VTI1A, VTN, WAPL, WARS1, WASF2, WASH2P, WASHC2A, WASHC4, WASHC5, WASL, WBP2, WDFY1, WDFY3, WDR1, WDR11, WDR18, WDR33, WDR36, WDR45B, WDR48, WDR5, WDR6,
WDR62, WDR74, WDR77, WDTC1, WEE1, WFS1, WIZ, WLS, WNK1, WNK4, WRN, WRNIP1, WSB1, XAB2, XPA, XPNPEP3, XPO1, XPO4, XPO5, XPO6, XPO7, XPOT, XRCC1, XRCC4, XRCC5,
XRCC6, XRN1, XRN2, YAE1, YARS1, YARS2, YBEY, YBX1, YBX2, YBX3, YEATS4, YES1, YIF1A, YKT6, YLPM1, YME1L1, YTHDC2, YTHDF1, YTHDF2, YTHDF3, YWHAB, YWHAE, YWHAG, YWHAQ, YWHAZ,
YY1, ZBED4, ZBTB7C, ZC2HC1A, ZC3H11A, ZC3H15, ZC3H4, ZC3HAV1, ZC3HAV1L, ZC3HC1, ZCCHC3, ZCCHC8, ZFP91, ZFPL1, ZFR, ZFYVE1, ZIC2, ZMPSTE24, ZMYM2, ZNF121, ZNF148, ZNF16, ZNF207, ZNF280D, ZNF281,
ZNF283, ZNF300, ZNF326, ZNF460, ZNF510, ZNF552, ZNF568, ZNF638, ZNF670, ZNF787, ZNF8, ZNFX1, ZNG1F, ZRANB2, ZW10, ZWILCH, ZWINT, ZYX
